root
Homo sapiens, Harmonizome dataset TISSUES Text-mining Tissue Protein Expression Evidence Scores

The usually underground part of a seed plant body that originates usually from the hypocotyl, functions as an organ of absorption, aeration, and food storage or as a means of anchorage and support, and differs from a stem especially in lacking nodes, buds, and leaves. (BRENDA Tissue and Enzyme Source Ontology, BTO_0001188)

Set type: tissue
Association: protein-tissue associations from automated text-mining of biomedical literature
Measurement: association by text-mining

Genes (2032):
ATN1, AFP, ALPL, ALPG, ALPP, SMUG1, GUSB, CD68, CD34, BGLAP, ALB, TG, NF1, GLUL, CD4, KRT7, ENO2, SYP, PCNA, GGT1, SPP1, GSTA4, PCK1, GSTA3, PCK2,
GSTA2, GSTA1, FN1, RUNX2, TGFB1, HBA2, HMGA2, PTH, HBA1, F8, SRCIN1, TP53, CALCA, GOT1, MGAM, SKAP2, GOT2, NCAM1, GFAP, MMP9, PLAT, DNAJC22, BMP2, ACP3, GPC3,
INS, GGT2P, MMP2, IBSP, NIN, F2, CHGA, ACE, SP7, SST, TNF, CAT, KRT20, LYZ, CD79A, ASNS, SOD2, HRAS, LGALS3, POMC, KLK3, PRTN3, TSHR, RET, ICAM1,
KRT19, TSC2, CD44, DNAH8, CLEC2A, FTL, GCG, LSM4, IL1B, MIB1, FTH1, MLANA, IGF1, ALK, EDA, MBP, NKX2-1, APP, TARS1, PTPRC, AGPS, LARS1, CRP, ESR1, G6PD,
NES, CDH1, APOE, B3GAT1, TPO, TF, KRAS, RICTOR, TNC, ERBB2, IL2, GLB1, SPARC, CD5, EGFR, KRT5, IL6, FLNA, ARFGEF2, DECR1, PPAN, HFE, MPO, S100A9, CALB2,
IRF6, NLRX1, MYB, NLRC3, PGRMC1, SH2D3A, CDKN2A, VCAM1, AIF1, NRAS, GJB6, FGF2, FAH, PIP, IGSF9, MDH1, COL18A1, IDH2, MNX1, PGR, TIMP1, DNTT, PKM, PDPN, MDH2,
CCND1, DSPP, KRT8, THY1, AQP4, G6PC1, VWF, REN, CYP2B6, TSPO, PPY, SERTAD3, ACAN, CASP3, VEGFA, CCL2, NPY, CBS, GZMB, NOTCH1, PKLR, PYGM, TH, MOG, PYGL,
PYGB, SOX9, NF2, ZNF135, FUT4, PRODH, HLA-B, ITM2B, MMP7, HPGDS, TRH, IFNB1, UGDH, TAC1, RBFOX3, BMP7, TTR, ASAH1, CD163, CALD1, GAST, CCM2, DCN, MUC1, EWSR1,
MEN1, PPP1R17, GGN, AR, PAX8, TIA1, CALM3, CALM2, MMP1, CALM1, JAZF1, MET, PGK1, NEGR1, MB, CSN1S1, GPX4, CXCL12, GPX5, GPX1, GSAP, PROM1, GSTP1, MUC5B, FUS,
PLG, ITGAM, TIMP2, HMOX1, GNAS, PTGS2, FLCN, HK1, IFNA1, BMP4, GSR, CXCR3, IGF2, ENTPD5, UGP2, DPP4, SETD2, DCX, PLAU, TSC1, PTGDR, CLDN5, PRKAR1A, XDH, HPN,
CX3CR1, TNFRSF1B, OCLN, CXCL10, ACHE, TNFRSF11B, PSEN1, TFRC, LOX, PRSS1, ITGA4, AKT1, UGT1A7, TRIOBP, UGT1A10, UGT1A8, UGT1A5, IDH1, B2M, WT1, UGT1A9, UGT1A4, HSPD1, EPGN, IVL,
HSPA4, BCHE, MTOR, MTR, ZNF787, LAP3, CDH2, SHC3, KRT14, JUN, ALG11, FOS, GLDC, DBH, SLC2A1, UGT1A1, COL1A1, SETD1A, F3, PAPSS1, CCL3, NPS, PRF1, TAP1, TYR,
SPINK1, SLCO1B3, FOXO4, MGP, FGF1, FLT1, ABCB1, PDGFRA, ITGA2, SELE, KRT18, PLS1, VIP, CRNN, CD86, NGF, BAX, GAL, FASLG, GAPDH, CYLD, PTGDS, RNASEH2A, EFS, CTSB,
ZBTB25, PTHLH, NT5E, MKI67, FLNC, CTSC, CTNNB1, TREH, KIT, CD7, CCN2, CXCL2, SCGB1A1, SLC6A12, CXCL9, SLC12A3, SLC5A5, MMP12, SLC6A16, CP, MMP3, SFTPC, PTGER4, TJP1, ANTXR2,
EDN1, CCR2, SLC25A1, LYVE1, LRCH4, TERT, HAMP, OLIG2, CCK, SEBOX, PPP1R12A, CTNS, CSH2, CDX2, MMP14, VCAN, SLC6A13, NOG, CSH1, IL2RA, CSF2, NUP133, SFTPD, ETFA, SPRED1,
BDNF, TICAM2, PPARG, CLDN7, ARMC5, SUZ12, IGFBP3, ADH1A, LEP, IL1A, SLC6A9, ATP12A, ASPH, ATP4A, H4C3, H4C2, H4C1, H4C6, H4C5, H4C4, H4C12, H4C11, H4C9, H4C8, H4C15,
H4C14, ASL, GSTM2, H4C13, H4C16, LSR, GRP, DCT, CCR5, IFNA2, MMP13, CLDN1, SLC6A5, BCL6, MUC2, ALDH18A1, CLU, SERPINA1, TP63, HLA-C, GNRH1, CLEC3A, BGN, PGM1, NQO1,
TMEM11, GJA1, CX3CL1, TLR4, NFS1, EPCAM, HAVCR1, CST3, PDGFB, RPS16, SLK, KNG1, DSTN, MATK, COL1A2, IL4, TXN, GLMN, TFE3, PRNP, SRC, KRIT1, INHA, RDH11, PRRC2A,
PIDD1, SHISA3, LRBA, CLEC2B, HSD3B1, SLC6A18, FSCN1, CLEC10A, TRIM37, AGO1, SERPINC1, LAMB2, FH, CD19, ODC1, GDNF, AQP1, CFH, CYP1A1, THBD, NAPSA, ESAM, CLPB, PTDSS1, IL10,
CELA3B, CTSD, BIRC5, EDNRA, GSS, NTSR1, COMT, MANBA, RPS19, SLC40A1, MTSS1, SLC25A16, ATG4C, SLC15A4, EPHX1, SLC6A17, BLOC1S6, GBA1LP, CPQ, HLA-DRB1, FGFR2, MSX2, GJB1, LDLR, CAV1,
NOS3, SPX, FSCN3, PAOX, STAB2, RB1, HNF1A, CALR, UGT1A6, PTEN, CELA1, ASRGL1, PAX2, ACTG1, IL1R1, ABCA3, SLC26A2, FSCN2, MMD, SELP, INF2, MBTPS1, PROS1, MS4A2, S100B,
SCP2, BCL2, GPI, WDR53, LGALS1, PSAT1, MLST8, PKD2L1, COL4A6, PPCS, NOTCH4, CDKN1A, GCM2, EXOG, UGT1A3, CTRC, CXCL1, PFKM, CRYZ, FBLL1, BRCA1, PRL, PROX1, SLC6A20, PMEL,
MUC6, MCAM, POLI, LALBA, CD40, SMAD7, HMGB1, ARFGAP2, CFD, HMGA1, UXS1, FOXP3, TGFBR2, NGFR, PTCH1, NUP85, LAX1, SERPINB3, NOTCH3, MRC1, CYP11B1, HLA-A, ABRA, CCL4, FBLN2,
ALLC, RTN4R, TAT, ECM1, MEPE, SMAD2, NAA15, GCK, ADH4, MON1A, KDR, STAT3, TUBA1A, VCL, CCL21, GFER, CRH, CD80, BMP6, LTF, NID1, FGF7, PYCR1, FDFT1, ACTB,
MTHFD1L, SERPINB1, NPEPPS, CYB5A, CLDN10, CD40LG, SERPINE1, SERPINB6, S100A4, ZHX2, LY75, USP9X, NMS, HPR, CS, CHRM3, CCR7, AGER, LCK, CAMTA1, CARD17P, TGFB3, SMAD3, LBR, AOC3,
TECR, NLRP14, NDUFAB1, AXIN2, PLA2G1B, BCAN, GBA1, NFYC, NCAN, ELANE, MN1, SNRK, HJV, OR10K1, MITF, SRY, SHMT2, MAP2, CD99, CYP2E1, TRPC4AP, SLC6A14, EIF5A, DUSP11, NDUFS7,
HCCS, POR, ATP8A1, SFTPB, SELL, PDCD10, ABCG2, STK10, NBPF10, AMELX, MYD88, AMT, LRP5, SMAD4, ADH1B, AFF2, AKR1A1, TBP, PPIG, SCN10A, HIF1A, FYB1, CASR, CLEC4D, ERMARD,
ADH5, SLC20A1, TLR2, CTC1, AKAP13, EFNB2, PNP, EEF1A1, SMR3B, THBS1, VEGFC, RAG2, COL2A1, ANGPT1, TFF3, AHSG, EPHB4, MME, PRR4, ME1, GH1, CCR1, APOB, RHO, WDR20,
PRKCSH, TIMP3, TGFB2, CXCL13, PSMG2, ACO1, RAB8A, CXCR4, BDH1, TNFRSF1A, PEG10, BSG, CXCL8, MPIG6B, MYCL, HGS, AMELY, ATP7A, PDYN, GSTM1, TAF9, EVL, CD6, HP, KLK15,
CD276, KPRP, CHIA, UBA52, BRCA2, WIPF2, RNASE3, MIR222, SLC5A8, APCS, SORD, ELN, F5, PTH1R, ACO2, NAA10, PNMT, SLC25A3, FBP1, HLA-E, SPSB1, MYOG, IGF1R, ENO1, LVRN,
ABCB4, MAT1A, CD22, FAM107A, KLHL27, VIM, PHYH, ABCC3, HAS1, DICER1, ADA, MVB12A, CSRP2, PHGDH, ME3, EML4, PIN1, PNLIP, CRYGD, CDK11A, TNS1, TTC1, SAA4, TAS1R3, PPA1,
ADSL, CXCL11, TFR2, CA8, ANGPT2, BTNL2, NTS, CITED1, PHB1, F7, ESR2, IL1RN, ASGR2, KRT17, PRKN, KRT15, MRM1, POLR2A, OAF, WFDC13, SLC6A15, HLA-DRA, NRP1, BCS1L, HPD,
SPAG1, SPEG, SOX2, CCL5, CNGB1, BACE1, PTPN22, ASGR1, CWC15, CTSA, ATP11A, GOT1L1, CLDN3, ABAT, CDH11, TERF1, CTSS, IDS, H3-3B, H3-3A, ARHGDIA, ZNF35, CA9, RBBP9, TOX,
CCL19, HAND2, SDC2, CXCR2, PTPRM, CDK4, MYC, MRS2, SLC6A7, PFN2, GALP, DES, SELENOI, COPS8, PPARGC1B, NR3C1, OR10T2, GART, HMGCR, MYCN, MGMT, IGLL5, BCL2L1, SHMT1, SIX1,
SDS, GLRX, FBN1, ASPG, TFEB, SAG, MAPK8, LGALS4, TEF, PER1, SCARB1, ACTBL2, GJB2, DDIT3, FLVCR2, HAO2, PROP1, CDK5R1, HEXA, HAO1, PAX5, TNFRSF12A, H3-7, POC1A, COCH,
NME1-NME2, TMEM190, FLG, IL5, HOXD12, CUL2, SLC6A6, RPL27, FER, MIOS, CD74, SLAMF9, FEN1, TNFSF10, NUCLEOLIN, RNASE1, TGFA, HIF3A, PER2, CYP11B2, ATP7B, C5AR1, IDE, SLC6A11, MAB21L1,
CMA1, AKTIP, PRDM11, HGF, GPT2, MCM8, IL17A, NME2, MAPT, GALE, HPGD, NOS2, HBD, CASD1, TFAP2A, PSTPIP1, SERPINF2, OTC, YBX1, OR10J5, CCNB1, TINF2, IGF2R, SERPINE2, MDM2,
BLOC1S1, CD38, SEH1L, CFTR, OR3A2, PAX6, MLH1, AGL, PNMA2, HAL, GPR17, LPL, HMX1, KIR2DL3, TNFRSF8, ALAD, TPM1, MIR21, CASP8, NHS, FECH, PLCH2, MAP9, PLAG1, PHF1,
AVP, ACP7, CYP1A2, RASSF1, ITGAL, PPP1R14A, RPS15A, PTPRZ1, RNASE10, HAPLN2, SLC6A8, HOXA13, SPATA22, IL13, FABP3, PPP3R1, DNM2, CHST14, CYREN, GPT, UBAC1, DYNC1I2, GDF15, TPI1, OSMR,
ELP3, ATP13A3, ANXA3, SSTR2, MRAP, NBPF8, IFNG, TRIAP1, ITGAX, APOLD1, LCN2, HLA-DRB4, SLC6A1, SRI, SDHB, F9, LIM2, NFIX, CCL20, LST1, ADGRV1, BABAM2, RBP1, PIK3C2A, F12,
NCKAP1, SIAE, CASP9, BMP3, MSLN, GCFC2, ELAVL3, PGD, PXN, IGHV1-2, DMRTA1, MMP8, FAM167A, MPV17, CYGB, LUM, DNASE2, LRP3, GML, NACAD, HNF4A, CA5A, ODAD2, PDGFRB, LSM7,
AHR, RBP3, HOPX, PRAMEF12, HBB, PLAUR, PRDX5, PLD5, OXSM, GOLPH3, VPS39, IFT122, PRLR, EIF3H, KRT6A, EIF3F, PDLIM7, ME2, MRPL3, CHAT, CEACAM1, KIR2DL1, SLC16A7, ITGA2B, RAP1A,
ENPP2, GREM2, CDK1, HSP90AA1, TUB, RMND5A, MYLK, CTRL, CD33, KDELR1, CASK, CDIPT, S100A8, APC2, MGAT4C, HPSE, NKIRAS1, POU2AF1, FGFR1, ID1, RETNLB, LRRC38, CD69, IAPP, ABT1,
ABCC1, RNMT, CD59, MAPK14, ATP2B3, ZNF77, MIR221, B4GALNT2, KAT6A, ECD, SCO1, SFXN3, PGF, AMBN, INTS11, CAND2, CYP20A1, SLC5A4, RBMS2, ESYT1, PANX3, FCN3, SS18L1, RCC2, FPGS,
H3C6, IRX2-DT, H3C3, H3C10, H3C1, TNPO2, HVCN1, ARF4, GMDS, C1orf174, SLC71A2, BRD1, MAP2K4, YJU2B, DUSP12, IREB2, MUSTN1, PLAC8, SUGP1, GLUD1, DUSP8, RNASET2, DHPS, SLC6A19, ASB2,
SARM1, PRR14, FAU, GIPC1, DDB1, FGD1, NADK, MBNL1, MPG, ARF5, CAD, FDPS, TRIM25, C1D, LYST, ENTPD8, MARCHF2, BPGM, ZNF347, PDCD7, GLUD2, MAPK6, TFG, CIRBP, CPM,
IDI1, PLEKHB1, STPG1, POTEI, SIX5, DBI, RUNX1T1, GRID1, CYP4A22, PFN4, ENTREP3, TST, NR1D1, XPO5, ZFP62, APLF, PKP2, ATAD2, ENTPD3, CHRM2, SLC35A2, HPS4, KIN, PEBP4, NUDC,
DCTN2, COG7, CYP4A11, STK16, CMKLR1, NACA, KRT75, MOB1A, HHAT, SLC25A18, ACSM3, SLC10A3, PHLPP1, NTHL1, RAB2A, XPC, NYX, PLAGL2, MED25, CLIP1, CACNA1F, SECISBP2, POLR3GL, COASY, DAND5,
PFN1, SERPINB8, DNAJB6, RAPGEF5, SEC13, XPOT, STYX, SLC6A3, ARL2, NSUN2, CUTC, EXOC7, SNX9, SUCLG2, PGAM2, RPL27A, PXDN, PAF1, CILK1, CHAF1A, UAP1, POLN, ATP13A1, CHMP1A, MOB1B,
VTA1, H2AC20, YWHAB, H2AC18, H2AC19, PGAM1, DCD, MKRN1, POLE, RNF6, THRB, GSX1, RHOC, BARD1, BZW1, ZMIZ1, CTU2, MEGF6, THUMPD1, ST7, GNA12, ZFYVE1, RNF115, OPRPN, INTU,
AOX1, ELP2, LIN9, ZNF174, PI3, RGMB, HMGB2, SYNRG, TUBE1, RPL9, HIVEP2, STN1, KCNA1, POU3F3, GANAB, MAB21L2, HM13, PKP1, DSE, MACF1, SCAMP2, PAX7, PPME1, SF1, SLC35B4,
XYLB, RPA2, GRIK2, TOM1, UBR5, WDHD1, PIAS2, UBE2D4, SMOX, OPN1LW, OPN1MW2, IGLV2-14, ACSL1, OPN1MW, GLE1, CINP, FBXL20, A4GALT, NASP, ADD3, SDSL, SP6, DSC2, EXTL3, PIGP,
SLC2A5, UBE2E1, ZNF318, UBE2T, TMBIM6, DUT, TNFRSF25, EIF5A2, NEDD8, SIX2, SEPTIN3, GLG1, CLMP, PARVA, GCDH, UBE2E3, PCBP4, LSP1, COPB1, GANC, IGLV2-8, ABCG1, BAZ2A, RPS3A, TARBP2,
RFC3, SIX6, ENTPD1, IRAK4, AMD1, POU3F2, MAPK1, UGGT1, AURKB, ADD2, HSPE1, BBOX1, PRAMEF20, MLF2, ESPN, GRHL3, TMEM131, TBC1D10A, DSG2, SCRT1, FUCA1, KLK11, SQLE, ACAT2, UBE2S,
IL16, GCAT, KIF22, IFI44L, PTBP1, PEBP1, ASPM, FOXL2, DSC3, PIF1, ALDH6A1, CTPS1, NPC1, MIPEP, NETO2, ZBTB17, ZYX, MYLIP, LORICRIN, GSDMA, RNF31, DNM1L, UBE2G2, COX5A, BDH2,
RBP7, TAS1R2, GYPA, FES, IFT52, LTB, EZR, GALM, CCT2, RFK, NGLY1, SLN, CCT5, PTP4A3, EEF1A1P6, SLC50A1, UBE2L3, UGT8, ATAD3C, SLC35E2B, RPE65, RGS2, PRKACB, SIX4, CETN3,
GPR162, GZMK, LINC00207, OPA3, ELP4, CNOT1, EN1, MAN2A1, CDH4, FKBP1A, HMX2, SND1, SAMHD1, DNAJB1, RPL22, ACOT7, AGAP2, CCL24, ADI1, BBX, LPP, URI1, XCL1, DNA2, UBE2A,
BCO1, FA2H, H2AC14, H2AC7, FANCB, H2AC12, H2AJ, EFNA5, MACROH2A2, DDAH2, PCDH18, KMT2A, H2AC17, H2AB1, H2AB2, H2AZ2, H2AC11, STRC, STRCP1, SCGN, COL11A1, NSF, UBE2I, MYBL1, RPS3,
H2AC8, H2AC4, UCK1, AGK, PCP4, KHK, MYOT, UCKL1, PIWIL1, PLAC1, CENPV, ISYNA1, UNC119, PLEK, ATP5PO, BLVRA, FBXO7, AMER1, RABAC1, MNT, KCNA6, TCERG1, MACROH2A1, ZNF830, UBE4A,
MIB2, PHC2, RPL32, CETN1, CEP104, SDHAF2, GLRX2, UCK2, NALF2, MTCH2, TMEM67, PGLYRP1, XPNPEP1, UBE2C, GNL1, FREM1, SMCP, ISL2, EFNB1, FMN1, DTYMK, NFYA, ATP6V0B, PCDH17, RPIA,
ORM2, AJUBA, RBM10, GRHL1, VAX1, ANGPTL7, POU3F4, SIRPA, RBM8A, ARF6, FEZF1, KERA, NPHS1, SIX3, CERS1, ZKSCAN7, MAT2A, MAFF, GHSR, PIK3CA, ERCC4, PCDH7, PCDH9, UBN1, COLQ,
CLNS1A, SRM, ARAF, NPR1, RBM5, ZFR, CCDC34, FRAS1, F13B, ABCA12, TNFSF11, RHOA, KRTAP11-1, RECQL4, CHL1, HSP90B1, PIN4, SALL4, RNASE7, MIA, H2AZ1, TGM3, CIC, MYOD1, SRPX2,
SERPINA4, SPG7, MAN2C1, SH2D4A, CMAS, DFFA, KLHL2, TGM5, PROC, ERH, UTY, RAB18, ANGPT4, PRSS12, RIPK4, WDFY2, MYO1C, OPRL1, RING1, HSPA8, WTIP, PCDH10, NUTM1, SLC10A1, HSD17B12,
ALOX5, PRDX6, ZNF266, TMEM51, CETN2, FUT9, SELENBP1, ALOX15B, RRM1, SNAP23, TOP1, MAP4, PTPA, LRP6, IFT88, LMNA, IMPACT, SUB1, USH1C, RAB43, XPR1, TANC2, PTPRN2, MYO5B, ARHGEF1,
BAIAP2, SOCS2, OPRK1, NOBOX, RBSN, CLCN2, KRT1, NAP1L1, TUBA4A, BUB3, LGR4, KRTAP1-3, PCDH15, NRG2, KRTAP1-1, GDF6, JAG2, CLDN6, NFYB, NPM1, DDC, CDH23, DVL2, MAGT1, EXT1,
RAE1, ABCB11, TCHH, TFIP11, MT1B, ZP3, CA7, CASP14, TPR, COL10A1, RHAG, VANGL2, HES1, CENPE, ATP5MC2, GJB3, ATP5MC1, GCNT4, DBF4, TGM1, IRS1, ACTA1, KIF5B, DSG1, SOD1,
ARPP21, NAAA, TAL1, MAVS, ATP5MC3, MYO6, SOS2, DSG3, RHOD, DCXR, TUBB, SCD, CSTA, TNFRSF14, PAPSS2, FUT1, NTF4, EEF2, BOLL, TUBA1C, FOXC1, PITX1, ADORA1, TTL, GCNT1,
DYNLT1, ARG2, CYP26B1, ACKR1, GCNT2, U2AF2, DPEP1, ANXA1, ATP2B2, CRLF1, NOX1, MYO7A, PCDH8, MTA1, INPP1, JUP, SNN, TYRO3, PGM2, PCDH11Y, CAPNS1, SLC6A2, NR0B1, FOXC2, HSD17B6,
FIG4, INVS, PRIMA1, S1PR1, PCDH11X, DSP, BTK, LDB3, SERPINH1, OLR1, BCKDHB, CNOT2, CD177, GAA, KRT4, LCMT2, ANPEP, NPPB, COL6A1, S100A7, BFSP2, STOM, SDF4, HOXC6, HGFAC,
GNAT3, ANK1, ENGASE, ADD1, DVL1, UBE2N, OSTC, DNASE1, GLRA2, SRSF1, NPAT, HSF4, CHRFAM7A, AANAT, PTOV1, AADAT, INSR, PNPT1, LGALS7, HMGCS1, LIF, GUCY2C, PPP6R1, RAB25, UBE2D2,
TPH1, HMGCS2, MMP11, CSTB, ANKRD22, FKBPL, PMP2, CLDN22, STX8, CAMKK2, KLK7, ERF, TNFSF13B, LGALS3BP, NYNRIN, ASMT, IFITM2, SHH, HSD11B2, DAG1, CDA, GPHN, AP1M2, ASXL1, DDB2,
CST7, NCBP1, MYO5A, DCK, VPS72, LCAT, SFN, NLRC5, RPS6KB1, PPP1R11, PELP1, SPIN3, AP2M1, PRG4, ATR, UROS, PISD, NTF3, S1PR5, LRRC4C, MIR100, RAPGEF1, COPS2, GBE1, NMT1,
SLCO6A1, NLN, UBE3C, POLL, CA1, ADCYAP1, STEAP3, CARTPT, PTPRS, DKK1, RAP2B, TJP2, RAB1B, TRPC7, SAR1A, ARF3, PTGS1, SLCO1B1, NHERF1, PLIN2, AQP5, SDR16C5, CACNG7, NPTX2, SLC45A2,
CSMD1, FLNB, LTBP1, MT3, RAN, PCLAF, ARMC3, CXCL16, RANBP2, CYP7A1, STK38, ENPEP, ZNF384, NR1H3, RASGRP3, EMP2, ANXA2, FBXW10, SOCS3, GBP3, FOXA1, NECTIN1, MSMB, HLCS, MRPL39,
GRK2, AGBL4, PAX9, TGFBR1, COG2, BCKDHA, SSX1, NOD1, PHF10, EN2, MLXIPL, SMARCA2, HAPLN1, CCL11, HEXB, RIPK1, SLC29A4, YARS1, PYY, HADHA, KYAT1, KRT10, ACAT1, ATF1, TCF15,
CPN1, CD163L1, ADAM15, PIGR, DIRAS3, SLC26A4, THEM4, S100A6, ARSA, MT1A, SUMO1, LGALS13, BCR, NINJ1, PC, PFAS, SLC39A6, DKKL1, AQP9, ST8SIA2, ITGB2, RPTOR, CFAP74, PAX1, PANX2,
TMEM54, CNST, NDUFA1, NFKBIA, CAMK2B, NHLH1, USB1, MECOM, MED12, H1-8, SLC49A4, EIF3C, AMACR, SDF2, CD2, KCNA4, MTHFD1, COL7A1, ETV3, IGLL1, TAC3, TBCB, FKBP11, GNAQ, DPP9,
HRH1, ACLY, CUX2, MRPL58, KLF10, MIR17, LARP6, RPL18, WNT1, EPHA2, AP2S1, KHDRBS3, MIA2, COMP, MS4A8, ACOX1, ILF3, TEX11, MTG1, SLAMF8, WNT10A, CANX, DOCK9, SARS1, MBD1,
WAPL, NONO, SPTLC2, INA, SOS1, KRT35, URB2, NFIC, PRPF40B, KCNK6, TERF2, EDDM3A, HAPLN4, LRP4, FKBP4, CCL16, SFRP1, CNTF, XPO1, KRT24, SNED1, FBXO17, DLK1, NDUFAF2, CD1A,
PTN, RBMS1, CCL13, PAGE5, SP8, LAMA2, DHRS2, ATP6V0A2, TAGLN2, GLO1, IHH, DNAAF11, ICAM2, HNRNPDL, GPX2, IFT140, ANOS1, ITGAE, RPL39L, PHEX, RDX, PANX1, MID2, SERPINI1, DNAI2,
ACSS3, PHRF1, PRP4K, SNRNP40, SLURP1, CCNA2, SHF, MORF4, CYP4B1, C1QTNF3, SI, EXO1, COL4A5, TFAM, TLK1, CAV3, MRI1, RAX, GTF2H5, HLX, UBE2H, VWCE, GDF5, CTSL, REEP5,
CDYL, FEZF2, LAMA4, RGN, FCGRT, MUTYH, MOCS2
